myopathy, myosin storage, autosomal dominant
Homo sapiens, GenCC gene-disease validity submissions

Identifier: MONDO:0012018

Genes (1):
- MYH7 (myosin heavy chain 7): moderate (autosomal dominant, Ambry Genetics)
